microRNA set: retrograde protein transport, ER to cytosol (GO:0030970)
Species: Mus musculus
Database: miEAA, GO Annotations indirect mature

microRNAs (40):
mmu-miR-669n, mmu-miR-9-5p, mmu-miR-298-5p, mmu-miR-324-3p, mmu-miR-450b-5p, mmu-miR-410-3p, mmu-miR-448-3p, mmu-miR-467f, mmu-miR-876-5p, mmu-miR-1912-3p, mmu-miR-17-5p, mmu-miR-24-3p, mmu-miR-329-3p, mmu-miR-466f-3p, mmu-miR-698-3p, mmu-miR-1199-5p, mmu-miR-1195, mmu-miR-223-3p, mmu-miR-3089-5p, mmu-miR-335-3p, mmu-miR-541-5p, mmu-miR-188-5p, mmu-miR-5129-5p, mmu-miR-425-5p, mmu-miR-466q,
mmu-miR-153-3p, mmu-miR-709, mmu-miR-344d-3p, mmu-miR-466l-3p, mmu-miR-5135, mmu-miR-34b-3p, mmu-miR-363-5p, mmu-miR-129-5p, mmu-miR-669c-3p, mmu-miR-369-3p, mmu-miR-362-3p, mmu-miR-669f-3p, mmu-miR-374c-5p, mmu-miR-344e-3p, mmu-miR-1896
